Organism: Candida albicans SC5314
Source: Candida Genome Database phenotype annotations

Genes whose perturbation gives this phenotype (10):
- ESA1 (NuA4 histone acetyltransferase complex catalytic subunit): null, homozygous diploid, classical genetics PMID:23355007
- MMS22 (Mms22p): repressible, heterozygous diploid, classical genetics, repressing conditions (met/cys) PMID:26438292
- MRE11 (MRX complex nuclease subunit): null, homozygous diploid, classical genetics PMID:17965250
- NBN1 (histone acetyltransferase): null, homozygous diploid, classical genetics PMID:18685084
- RAD50 (MRX complex DNA-binding subunit): null, homozygous diploid, classical genetics PMID:17965250
- RAD51 (recombinase): null, homozygous diploid, classical genetics PMID:20206282
- RAD52 (recombinase): null, homozygous diploid, classical genetics PMID:20206282; null, homozygous diploid, classical genetics PMID:17965250
- RAD59 (Rad59p): null, homozygous diploid, classical genetics PMID:20206282
- SGS1 (ATP-dependent DNA helicase): null, homozygous diploid, classical genetics PMID:21511048
- SOD6 (Sod6p): null, homozygous diploid, classical genetics PMID:42319782

Phenotype: resistance to chemicals: decreased (camptothecin)
Parent terms: is a resistance to chemicals: decreased
